Photobacterium profundum SS9: curated Gene Ontology annotations
Source: UniProt-GOA
Evidence codes: ISS sequence or structural similarity

cytoplasm (cellular component, GO:0005737)
- sdhE (FAD assembly factor SdhE): located in, ISS

protein homodimerization activity (molecular function, GO:0042803)
- hemF (Oxygen-dependent coproporphyrinogen-III oxidase): enables, ISS

ribonucleoside triphosphate phosphatase activity (molecular function, GO:0017111)
- PBPRA0643 (Inosine/xanthosine triphosphatase): enables, ISS

transaldolase activity (molecular function, GO:0004801)
- tal (Transaldolase): enables, ISS
